Organism: Rattus norvegicus
Source: Alliance of Genome Resources disease annotations
Evidence codes: IEA electronic annotation

Associated genes (4):
- Dll4 (delta like canonical Notch ligand 4): marker via orthology, IEA based on DLL4 (Hsa)
- Cxcr4 (C-X-C motif chemokine receptor 4): marker via orthology, IEA based on CXCR4 (Hsa)
- Hey1 (hes-related family bHLH transcription factor with YRPW motif 1): marker via orthology, IEA based on HEY1 (Hsa)
- Notch4 (notch receptor 4): marker via orthology, IEA based on NOTCH4 (Hsa)

Further genes annotated to more specific terms (6):
- Ccnd1 (cyclin D1)
- Epas1 (endothelial PAS domain protein 1)
- Hif1a (hypoxia inducible factor 1 subunit alpha)
- Mmp3 (matrix metallopeptidase 3)
- Slc18a1 (solute carrier family 18 member A1)
- Vhl (von Hippel-Lindau tumor suppressor)

Disease: hemangioblastoma
A benign tumor of the nervous system that may occur sporadically or in association with VON HIPPEL-LINDAU DISEASE. It accounts for approximately 2% of intracranial tumors, arising most frequently in the cerebellar hemispheres and vermis. Histologically, the tumors are composed of multiple capillary and sinusoidal channels lined with endothelial cells and clusters of lipid-laden pseudoxanthoma cells. Usually solitary, these tumors can be multiple and may also occur in the brain stem, spinal cord, retina, and supratentorial compartment. Cerebellar hemangioblastomas usually present in the third decade with INTRACRANIAL HYPERTENSION, and ataxia. (From DeVita et al., Cancer: Principles and Practice of Oncology, 5th ed, pp2071-2)
Identifier: DOID:5241
Synonyms: capillary hemangioblastoma; hemangioblastomas; Multiple Hemangioblastoma; multiple hemangioblastomas
Parent terms: is a hemangioma; is a capillary hemangioma
Child terms with annotated genes: von Hippel-Lindau disease (6)
